# Decane-1,10-Diyl Disulfamate

Organism: Homo sapiens
Source: DSigDB
Evidence: Therapeutic Target Database

Inhibitor (4):
- CA12 (carbonic anhydrase 12)
- CA14 (carbonic anhydrase 14)
- CA4 (carbonic anhydrase 4)
- CA6 (carbonic anhydrase 6)
